# Tmem49

Organism: Mus musculus
Source: miEAA, NPInter precursor

microRNAs (3):
mmu-mir-132, mmu-mir-212, mmu-mir-421
